sitosterol
Homo sapiens, DrugCentral

Targets (6):
- DPP4 (dipeptidyl peptidase 4): pIC50 4.54; enzyme
- F2 (coagulation factor II, thrombin): pKi 6.57; enzyme
- MAOA (monoamine oxidase A): pKi 6.34; enzyme
- MAOB (monoamine oxidase B): pIC50 5.56; enzyme
- NFKB1 (nuclear factor kappa B subunit 1): pIC50 5.6; cytosolic other
- POLB (DNA polymerase beta): pIC50 4.58; enzyme
